Organism: Rattus norvegicus
Source: Alliance of Genome Resources disease annotations
Evidence codes: IEA electronic annotation

Associated genes (2):
- Lrp1 (LDL receptor related protein 1): implicated via orthology, IEA based on LRP1 (Hsa)
- Trim33 (tripartite motif-containing 33): implicated via orthology, IEA based on TRIM33 (Hsa)

Further genes annotated to more specific terms (1):
Gdf5

Disease: developmental dysplasia of the hip
A bone development disease characterized by abnormality of the seating of the femoral head in the acetabulum.
Identifier: DOID:0060930
Synonyms: acetabular dysplasia; DDH; developmental hip dysplasia
Parent terms: is a bone development disease; is a Congenital Hip Dislocation
Child terms with annotated genes: developmental dysplasia of the hip 1 (1)
